Relations of Homo sapiens MTMR9 in MSigDB transcription factor motif sets, through Pathway Commons

MTMR9 has its expression controlled by ELK1.